TGIF2 (Homo sapiens): relations recorded in curated interaction databases

TGIF2 interacts with ARID4A (BioGRID) [PMID 33961781]; ARID4B (BioGRID) [PMID 33961781]; BRMS1 (BioGRID) [PMID 33961781]; BRMS1L (BioGRID) [PMID 33961781]; CIC (BioGRID) [PMID 29844126]; ELAVL1 (BioGRID) [PMID 19322201]; FBXO7 (BioGRID) [PMID 27503909]; FBXW7 (BioGRID) [PMID 33961781]; H3-4 (IntAct/BioGRID) [PMID 30021884]; HDAC1 (BioGRID/HPRD) [PMID 11427533]; HNRNPH1 (BioGRID) [PMID 26760575]; ING2 (BioGRID) [PMID 33961781]; MAX (BIND) [PMID 12808131]; MKRN2 (BioGRID) [PMID 32460013]; MYC (BIND) [PMID 12808131]; NXF1 (BioGRID) [PMID 22658674]; PAPOLA (BioGRID) [PMID 33961781]; RBBP8 (HPRD) [PMID 11427533]; SAP130 (BioGRID) [PMID 33961781]; SAP30 (BioGRID) [PMID 33961781]; SAP30L (BioGRID) [PMID 33961781]; SIN3A (BioGRID) [PMID 33961781]; SMAD3 (BioGRID/HPRD) [PMID 11427533]; SUDS3 (BioGRID) [PMID 33961781]; TARBP2 (IntAct/BioGRID) [PMID 20211142].
TGIF2 interacts with TRIM25 (BioGRID) [PMID 29117863].